Organism: Homo sapiens
Source: miEAA, miRTarBase mature

microRNAs (33):
hsa-miR-7113-3p, hsa-miR-7110-3p, hsa-miR-4646-3p, hsa-miR-584-5p, hsa-miR-603, hsa-miR-342-3p, hsa-miR-629-3p, hsa-miR-6873-3p, hsa-miR-1229-3p, hsa-miR-216b-3p, hsa-miR-4469, hsa-miR-6784-3p, hsa-miR-487b-5p, hsa-miR-4685-3p, hsa-miR-587, hsa-miR-2276-5p, hsa-miR-6511b-3p, hsa-miR-758-5p, hsa-miR-6892-3p, hsa-miR-4287, hsa-miR-8485, hsa-miR-4433b-5p, hsa-miR-642a-5p, hsa-miR-1304-3p, hsa-miR-487a-5p,
hsa-miR-6862-3p, hsa-miR-377-3p, hsa-miR-4713-5p, hsa-miR-218-2-3p, hsa-miR-197-3p, hsa-miR-6511a-3p, hsa-miR-6817-3p, hsa-miR-6867-3p

microRNA set: ZDHHC22
